# citrullinemia pathway

Organism: Rattus norvegicus
Source: Rat Genome Database Pathway Ontology annotations
Evidence codes: ISO sequence orthology

The condition represents a group of disorders due to argininosuccinate synthase deficiency. The enzyme is a component of the urea cycle pathway.

Genes annotated directly: ISO from SMPDB (13):
- Arg1 (arginase 1)
- Asl (argininosuccinate lyase)
- Ass1 (argininosuccinate synthase 1)
- Cps1 (carbamoyl-phosphate synthase 1)
- Gls2 (glutaminase 2)
- Glud1 (glutamate dehydrogenase 1)
- Got2 (glutamic-oxaloacetic transaminase 2)
- Gpt (glutamic--pyruvic transaminase)
- Otc (ornithine transcarbamylase)
- Slc1a4 (solute carrier family 1 member 4)
- Slc1a5 (solute carrier family 1 member 5)
- Slc25a12 (solute carrier family 25 member 12)
- Slc25a15 (solute carrier family 25 member 15)

Identifier: PW:0002143
Synonyms: citrullinemia disease pathway
Parent terms: is a inborn error of urea cycle pathway
